Organism: Homo sapiens
Source: Enrichr library lncHUB lncRNA Co-Expression
Set type: genes whose expression correlates most with the named gene across public RNA-seq samples
Resource: https://amp.pharm.mssm.edu/lnchub/

Genes (100):
GCSAM, MAP4K1, ERVW-1, SOWAHD, CD79A, TCL1A, LSM8, MIXL1, SP140, OR6S1, MTMR14, IFNW1, OR6C75, SPMIP7, DTX1, LIMD2, OR51V1, PIM2, LILRA4, CLEC17A, BORCS8-MEF2B, IFNA21, ELL3, TIGIT, ZCCHC7,
P2RY11, PSMA8, GTSF1L, NFATC1, IKZF3, FCRL1, MEF2B, FCRL5, BATF, NLRP11, ZIM3, SHISAL2A, CD37, RGS13, HLA-DOB, FCRL3, NIBAN3, LTB, PLA2G2D, BLK, VPREB3, NT5DC4, KLHL6, CD19, CORO1A,
ZCCHC13, PTPRCAP, P2RX5, ZNF296, GRAP, IL21R, CSK, TNFRSF13B, CD72, BACH2, MCOLN2, TNFRSF13C, ZCWPW1, TERB1, LINC02914, BRAP, CLEC2D, IL40, SLC25A19, HVCN1, CCDC195, FCER2, SH2B2, ANAPC7, PAX5,
POU2AF1, NCF1, CD79B, CAMP, RRP9, TNFRSF17, AICDA, PIF1, ZC3H12D, PRDM15, ZNF101, CNR2, PRAMEF18, FCRL2, CD83, TLR9, LTA, CD27, MYBL2, MS4A1, ZAN, TLR10, KBTBD8, CLECL1, CD22

Gene set: LINC01400
